mmu05212 Pancreatic cancer
Mus musculus, miEAA, miRWalk Pathways mature

microRNAs (53):
- mmu-let-7b-5p
- mmu-miR-101a-3p
- mmu-miR-106a-5p
- mmu-miR-106b-5p
- mmu-miR-122-5p
- mmu-miR-124-3p
- mmu-miR-126a-3p
- mmu-miR-133a-3p
- mmu-miR-136-5p
- mmu-mir-137
- mmu-miR-140-5p
- mmu-miR-145a-5p
- mmu-miR-146a-5p
- mmu-miR-149-5p
- mmu-miR-150-5p
- mmu-miR-15a-5p
- mmu-miR-16-5p
- mmu-miR-17-5p
- mmu-miR-181a-5p
- mmu-miR-18a-5p
- mmu-miR-195a-5p
- mmu-miR-19b-3p
- mmu-miR-1a-3p
- mmu-miR-20a-5p
- mmu-miR-20b-5p
- mmu-miR-210-3p
- mmu-miR-223-3p
- mmu-miR-23b-3p
- mmu-miR-24-3p
- mmu-miR-26a-5p
- mmu-miR-27b-3p
- mmu-miR-297a-5p
- mmu-mir-29a
- mmu-miR-29b-3p
- mmu-miR-301b-3p
- mmu-miR-30a-5p
- mmu-miR-30e-5p
- mmu-miR-31-5p
- mmu-miR-324-3p
- mmu-miR-335-5p
- mmu-miR-340-5p
- mmu-miR-34b-5p
- mmu-miR-362-5p
- mmu-miR-425-5p
- mmu-miR-449a-5p
- mmu-miR-451a
- mmu-miR-455-3p
- mmu-miR-541-5p
- mmu-miR-709
- mmu-miR-758-3p
- mmu-miR-7b-5p
- mmu-miR-9-5p
- mmu-miR-93-5p
